Merluccius paradoxus: curated Gene Ontology annotations
Source: UniProt-GOA
Evidence codes: ISS sequence or structural similarity

kinase activity (molecular function, GO:0016301)
- nme2 (Nucleoside diphosphate kinase B): enables, ISS (has input L-threonine residue; has output O-phosphonato-L-threonine(2-) residue; has input L-serine residue; has output O-phospho-L-serine(2-) residue)

nucleoside diphosphate kinase activity (molecular function, GO:0004550)
- nme2: enables, ISS; enables, ISS (has input dTDP(3-); has output dTTP(4-))

protein histidine kinase activity (molecular function, GO:0004673)
- nme2: enables, ISS

cytoplasm (cellular component, GO:0005737)
- nme2: located in, ISS

nucleus (cellular component, GO:0005634)
- nme2: located in, ISS

nucleoside triphosphate biosynthetic process (biological process, GO:0009142)
- nme2: involved in, ISS
